iModulon: SG4_hilC iModulon
Species: Salmonella enterica Typhimurium LT2
Database: iModulonDB, dataset core
Category: Uncharacterized
Method: independent component analysis of an RNA expression compendium
Expression variance explained: 0.26%

Member genes:
- nhaA (STM0039): NhaA family of transport protein, Na+/H antiporter, pH dependent [Inorganic ion transport and metabolism]
- nhaR (STM0040): transcriptional activator of nhaA [Transcription]
- avrA (STM2865): putative inner membrane protein [Function unknown]
- sprB (STM2866): transcriptional regulator [Transcription]
- hilC (STM2867): araC family bacterial regulatory helix-turn-helix protein [Transcription]
- hilA (STM2876): invasion genes transcription activator [Transcription]
- iagB (STM2877): cell invasion protein [Cell wall/membrane/envelope biogenesis]
- invH (STM2900): invasion protein [Function unknown]
